Set: VIP+ CHRNA2+ Layer 1-3 GABAergic Neuron CL0000617
Species: Homo sapiens
Database: Enrichr library Azimuth Cell Types 2021
Set type: marker genes of a cell type
Resource: https://azimuth.hubmapconsortium.org/

Genes (10):
NPR3 LYPD1 PPP1R1C DPP6 CNTNAP4 CDH20 CALB2 CHRNA2 SLC7A11 VIP
